Compound: butorphanol
Species: Homo sapiens
Database: DSigDB
Evidence: approved drug, ChEMBL activity

Targets (4):
- CYP1A2 (cytochrome P450 family 1 subfamily A member 2)
- CYP2C19 (cytochrome P450 family 2 subfamily C member 19)
- CYP2C9 (cytochrome P450 family 2 subfamily C member 9)
- CYP3A4 (cytochrome P450 family 3 subfamily A member 4)
